Penicillium oxalicum 114-2: curated Gene Ontology annotations
Source: UniProt-GOA
Evidence codes: ISS sequence or structural similarity

extracellular region (cellular component, GO:0005576)
- opdH (Antifungal protein opdH): located in, ISS

host cell cytoplasm (cellular component, GO:0030430)
- opdH: located in, ISS

nucleus (cellular component, GO:0005634)
- brlA (C2H2 type master regulator of conidiophore development brlA): located in, ISS
